Set: TG(22:4(7Z,10Z,13Z,16Z)/22:2(13Z,16Z)/22:5(4Z,7Z,10Z,13Z,16Z))
Species: Homo sapiens
Database: Harmonizome dataset HMDB Metabolites of Enzymes
Link: http://www.hmdb.ca/metabolites/HMDB54821
Set type: metabolite
Association: protein-metabolite associations by manual literature curation
Measurement: association by literature curation

Genes (34):
APOA1 APOA4 APOA5 APOB APOC3 APOE CD36 CEL CES1 CETP CPT1A CPT1B CPT2 DGAT1 DGAT2 LIPA LIPC LIPE LIPF LIPG LPL MGLL MOGAT1 MOGAT2 MOGAT3
MTTP P4HB PLB1 PNLIP PNLIPRP1 PNLIPRP2 PNPLA3 PNPLA4 SLC27A1
